Organism: Homo sapiens
Source: Harmonizome dataset Pathway Commons Protein-Protein Interactions
Set type: interacting protein
Association: protein-protein associations from low-throughput or high-throughput protein-protein interaction data
Measurement: association by data aggregation

Genes (2173):
RANBP17, RBM25, DNAJC13, RBX1, DYNLL1, GFAP, HNRNPUL2, ASB2, AP1S1, ZRANB2, CORO1B, DHRS2, LSM14A, RAB17, TNK1, FLG, HBG1, KRT33A, PTP4A1, ABCE1, MDN1, ACOT11, NCK2, CLIC1, CCT2,
KARS1, TAF15, VDAC2, POLR3C, TUBB3, CAMK1D, DDX42, LRPPRC, RPS12, EHD1, EDC4, AGO2, CAB39, CLNS1A, HDLBP, ALPK3, UPF1, HSPD1, PGD, ZYX, FASN, VCAM1, FLII, RFC4, TPM1,
SNAP29, RAB5A, TUBA1A, SRSF5, ARL5A, ANXA7, SCAMP4, NACA, NUP210, PPIH, HSPA4, HADHA, CNN2, STK33, H2AZ2, DNAJB1, TM9SF1, FTSJ3, KATNAL2, VARS1, U2AF2, CALM1, PIP4K2A, ATG3, RAPGEF4,
ARF4, TOE1, SOS2, PRKDC, CPNE1, SNX3, VPS4A, PRDX2, AGO1, ABCB11, SMARCC2, GTF3C1, RPL6, KRT1, DIAPH1, PSMC5, GSK3A, H2AX, TMED10, PPP4R3A, NIPSNAP1, AP3B1, SNAP23, PTBP3, TELO2,
HSPA5, HBA2, ARRB2, RPL14, HNRNPH1, DSP, LAMP1, CHD4, EXOSC4, NEXN, SCFD2, WDFY1, GDI2, DPY30, SEC61G, GTF3C5, MATR3, PRDX3, DLGAP4, SNRNP200, EEF1D, VPS33A, LRRC59, LBR, PFN1,
ACSF2, EPHA2, RBM14, BAIAP2, MIF, NCAPG, PRSS3, SNU13, DDX41, CHM, SMAD4, CDC5L, EXOC1, PSME3, GFPT1, YBX1, TRAPPC5, VPS28, PKN2, CDC37, NDUFS1, USP7, RIN1, PDLIM5, RPS27L,
STAT1, NOP2, RPL37A, SNTB2, EEF1A2, ABCD3, SUPV3L1, PSMG1, SERAC1, SF3B4, MRPS5, ERBIN, LLGL1, NOLC1, SF3A3, PUS1, PHGDH, BAG2, XPO7, BAG6, CRKL, RAB5B, ATP6V1B2, RAVER1, AHCY,
GOSR2, RPP30, DNM1L, HNRNPD, PARP1, CD22, GLYR1, CAPRIN1, PSMD13, CSNK1E, VPS52, POP5, TXLNA, ANAPC5, DNAJB11, DDX21, GNL3, RAI14, CDC16, HP1BP3, PPID, KRT14, PATL1, MRPL13, RPS6KA3,
EDC3, ALDOA, SPRR1B, PSMC4, BROX, IMMT, NDUFS3, SAR1A, PICK1, TLN1, PLEKHH1, AIMP2, SSBP1, CCAR1, HADHB, CPLX1, KRT15, LIMK1, LAS1L, RAB19, RABL3, CLINT1, ACP1, LAMP2, PRPF4,
MAP4K5, CTNND1, LUC7L3, RHOT2, PFKP, RAB18, GCN1, SH2D3A, USP39, DLAT, RMDN3, EXOC5, PIM1, RCC2, SEPTIN7, NECAP2, TMEM160, UBE2N, PLEKHF2, MED24, CHMP6, KIF2A, FARSB, RPS14, SIPA1,
LAMB2, PPL, ATXN2L, SNX13, MPRIP, PPA1, TIAL1, ILF2, NDUFA9, PER1, ARG1, EXOC8, VCL, NONO, CDC42BPG, FYN, YWHAQ, PRPF8, PRRC2C, VTI1A, CCT8, ACAT1, GLUD1, LDHB, TCOF1,
COG5, EPHB2, CTSA, EPS8L3, LMNB1, RPL24, RALBP1, TSN, VIM, GSTO1, PSMG2, MLLT1, PDZD8, KIFC1, POTEKP, MRPS21, ALDH3A2, SEPTIN9, IDS, DPYSL2, PSMA4, PPM1B, KIF11, ARRB1, GOLPH3L,
CCDC124, MYL12A, LYN, HSPA1B, GOLPH3, CDK3, YWHAG, VAMP7, KANK2, CTNNA2, TOGARAM1, HACD3, PACSIN2, CENPF, MRPS28, ARL1, HNRNPA0, ATM, OSBP, MAP4K2, CLASP2, SYNPO, SNRPD3, PTPN1, UACA,
DSG1, IK, HNRNPA3, EXOC7, DDR1, EIF2D, CENPV, EXOC2, IGF2BP2, DBN1, MAPKAPK2, MAP1A, MSN, BYSL, GAA, BCCIP, PDCD10, SCAMP2, NKTR, EIF3D, EPS8L2, YWHAH, CDC42BPB, NELFCD, HSPA1L,
STON2, CLIC2, RIMS1, SEC23B, DHX38, RRAS, EPB41L5, PIK3C2B, PCMT1, PPP1R7, ANKRD11, SPTAN1, GRIA3, G3BP1, PPP6R3, GOLGB1, MARK2, GART, ATP6V0C, HCFC1, ASCC2, SAG, MAP1B, CDC42, ANAPC7,
SLC25A3, UBAP2L, ESYT2, EIF4G1, P4HB, ATG2A, PAK4, H1-1, CHMP1A, ANXA4, EIF3F, PIK3R4, CBX3, SRRM2, JAK1, TFAM, ARHGAP21, THRAP3, SNX2, HEXIM1, PPP1CB, GEMIN5, EPB41L3, SPINDOC, PLEKHA2,
VPS45, SUB1, GIGYF1, ZC3H15, MAP2K4, PGAM5, CADPS2, BIN1, SUPT5H, SNRPD2, PPP3CA, RAB35, BCAP31, KRT78, XRCC6, RTN3, MRPS2, CDK5, ABR, SNAPIN, TMEM94, AP1G1, RPS7, SNX9, BET1,
RPL35, STOML2, CLCF1, H2AC19, HMGB3, SRPK2, MDH2, SHC1, FER, BAZ1B, ATP5PO, CPT1A, ENO1, DCTN3, COL8A1, STRAP, SMC3, FLOT2, RPL13, KRT6A, NUDC, NPM1, PRDX4, EIF3J, HSP90B1,
ZC3HAV1, HSPA2, DUS3L, TGM2, PLS3, TRAF6, RPL22, DGKK, SRSF11, PDLIM7, ZFYVE1, TEC, RPS17, PDHB, BRAF, BMPR1A, KIF4A, SF3B1, PKMYT1, RPL11, ULK3, ACTC1, STAMBPL1, DCTN2, RPS29,
NEK6, TGFBR1, SEL1L, RPS8, AAK1, LRP11, MAP2K3, HR, RPS6KA4, TYMS, DAPK3, SPRR1A, RAC2, ATP5F1A, PTPN6, POLRMT, XPO5, RPL7, PKN3, SPTA1, TGFBRAP1, ACTG1, TTBK2, EIF2B5, NOP56,
PDHA1, MAPK3, TSG101, PLEKHA7, LMO7, CAVIN1, PCYOX1, CAPNS1, SEC31A, PKN1, PCBP1, DGKQ, PSMA7, VCP, TAGLN2, SMC1A, PRPF6, VPS13A, FAM120A, EIF2B3, PSMD4, AP3M1, SND1, PRKACA, SCAMP3,
RAPGEF1, SET, USP15, RPS26, VPS33B, CHMP1B, WASF2, ROCK1, LSG1, ANKRD17, POLR2C, PHF5A, ALB, TPM2, TOP1, FLNC, RHOF, HSPG2, STARD10, PPT1, DOCK5, PRKCA, RPS4Y1, PTK2, MAP3K14,
NRAS, UCHL3, DDX54, AURKA, PRKCD, ZNF787, ERLIN2, MEA1, CNOT1, CCT3, INPPL1, RIF1, H2BC17, MOGS, RPL3, EPPK1, DDX46, PDE4D, VARS2, CTPS1, ADAMTSL4, PNO1, MAP1S, MALT1, RPL32,
TMEM214, NRBP1, CXCR2, AP2M1, CSNK1A1L, FBXO22, RHOA, SYNJ2BP, VPS36, DST, IPO5, MARS1, ASNS, MAPK14, FAM110A, BSN, PABPC1L, FYCO1, HNRNPL, GSN, PRPS2, ACOX1, MARK1, HNRNPC, SF1,
NIBAN2, SLC7A6, SCARB2, RALB, PRMT1, IKBKE, ZC3H4, SMCHD1, QARS, RPL35A, TTC9C, COQ8A, LYPLA2, ALDH1B1, TRIM28, RAB2A, SHB, RHEB, ITGB1, EIF3A, SDC3, LARS1, YARS1, JAK2, CCDC50,
GRIA4, CHMP5, NME1, CAMK2D, CBL, PBRM1, PABPC5, EEF1A1, SHD, ELMO3, PSMD9, RASL11A, RPLP0, RRAS2, LONP1, RPS2, NAGLU, TTLL12, HNRNPUL1, LYAR, PPP1R10, PDCD6IP, AIDA, COL17A1, ARPC5,
BLOC1S5, AP1B1, HIPK1, STXBP2, MYBBP1A, MRPS23, KIF1A, TNPO1, RPL23, VAMP8, EIF2S3, ACTR2, TRMT2A, HSDL2, VPS25, LEO1, COG4, CPSF2, KRT5, RAB7A, UBE2NL, GOPC, LCP1, TBC1D10B, PFKL,
CLTA, BLOC1S4, GSTP1, TUBB4A, SSRP1, HSPA9, ATP2A2, MCM7, SRM, RPL29, MELK, GTPBP10, RAB1B, HIP1R, MAP3K3, ANP32A, ARHGEF11, FEN1, CLPB, CCT7, DOK1, RPL18A, OXSR1, UCK2, PIK3R3,
TAOK1, IMPDH2, EIF4H, RTRAF, SGF29, ARAP1, H2BC11, SF3B5, FGD3, PDCD6, HGS, PHLDA2, VAPB, SNX27, PTPN9, PSEN1, COG3, EML4, DBR1, VPS16, SHMT2, EIF2B1, TUBA1C, AKR1C1, TXLNG,
SNX8, MED1, MED14, CORO1C, FSCN1, COPA, PSMB4, ZW10, RPN2, DYNLRB1, NMT1, CCNT1, PSMB2, RAP2B, NAP1L1, WASH2P, TMOD3, SPIN1, BNIP1, PLEKHA5, WASL, DCTPP1, PSMC6, IRF9, NELFB,
AKR7A2, MCM5, KRT6B, AP1M2, AIMP1, PLEKHG3, H1-10, GNB3, RPS5, DYRK1A, HTT, EIF2AK1, MSH6, VAV3, USE1, TBC1D4, ARHGEF6, KLC2, NAA10, KNTC1, ARF6, GNAQ, NIP7, COPZ1, RPS18,
BAZ1A, USP8, PHKA2, LGALS3BP, IGF2BP3, PSMD1, GRIA1, IGF2R, RPL5, ITGA5, SYT7, EXOC6, RSF1, GAR1, ATP6V1D, HKDC1, ASAH1, SELENBP1, ATG4B, STOX2, GYS1, TRIM24, TAP2, RAB9A, SNRPD1,
CPSF6, TMPO, OSBPL8, PPP5C, CSN2, GRIA2, FDFT1, KIT, EMG1, SNRPA, DTNBP1, EIF2B4, FUNDC1, ATG5, FMR1, ATP5F1C, EIF3C, CAT, SRSF4, FLOT1, LGMN, PSMC2, PHLDA1, PTPRF, PIK3C2A,
ACACA, ESF1, PKP3, LYZ, CASS4, CNPY3, STAT5A, RPS16, ACVR1B, GOLGA2, RIPK2, PRKD2, SLC2A1, DNM3, ATP5ME, PSMA3, NME2, ADK, RBM43, SIK2, NUCLEOLIN, KLC1, ARHGEF1, PPP1CA, HNRNPH2,
MACF1, BUB3, RAB13, SVIL, SARS1, SAFB2, CD2AP, PSMD3, TUBGCP2, MAP2K2, PTPN18, BZW2, SMU1, AMPH, AP2A2, AHNAK, APEX1, GOLGA7, SNX15, NCBP1, APOBEC3C, CPS1, RALY, DYNC1I2, GADD45GIP1,
NSMCE3, RPL8, GRIP2, RPN1, MET, MYH10, SH3GL2, RPL15, CCT6A, RAB20, PCNA, ECPAS, NBPF8, FGD4, PAWR, PRPF3, TKT, MOSPD2, RPL27A, HRNR, PTK2B, SKP1, SYT3, CSNK2A2, DDX39A,
HSPB1, PSMB1, HMGA1, KRT36, COXFA4, MCM6, BRD4, CUL5, RTCA, ERGIC2, TAOK2, BCLAF1, LRRC47, ABI1, RAB43, ASAP3, TUBB, HK2, CWC15, STK4, TRPV4, CFL1, WDR1, C2CD5, PTGES3,
RPS6KA1, MRPL44, PRKAB1, SRC, PDS5B, TNIK, GOLGA3, STXBP3, MAPK1, TUBA8, GEMIN4, TMED9, TBC1D17, PSMC1, SLC30A9, RAE1, EIF3G, MYO1A, MCC, H1-5, ATP6V1A, ENGASE, ERRFI1, GNL2, DDX18,
GSTM1, ANKFY1, ILF3, RPS26P11, VAMP3, RIT1, DIMT1, STAT5B, ESR1, SYNE2, ABLIM1, KRT77, TK1, TUBA4A, ELAVL1, DAZAP1, OSBPL3, UTRN, NSF, TRAF2, RAB10, WDR18, PPP2R1A, MRPS31, NQO1,
AHRR, RPA2, WLS, PCBP2, TNFRSF14, ILKAP, KRT31, RB1, ABCF1, PIK3R1, CHLSN, CSNK2A1, ITSN2, VPS51, G3BP2, ACTB, RPL26, MYO1C, ARHGAP1, RPL36, AKAP9, SACK1H, DDX17, WDR6, DDX5,
SMTN, LARP1, POLR3D, ASCC3, CUX1, DNMBP, RAB3GAP2, FRYL, ERGIC1, PSMA6, KRT18, DHX30, MARK4, FKBP4, U2AF1, CD59, FIP1L1, MRPS22, SNF8, MED13, UNC93B1, XRN2, HNRNPF, RPS6KA5, DDX50,
LMNA, KLB, RUVBL2, GPKOW, SRP9, CSDE1, NOP9, GAPDH, PCM1, MVB12A, MYL4, SCYL1, RPS13, DUT, MMP14, IGHG1, CSNK2B, NAAA, RAB5C, HOOK1, ACTBL2, NUP188, POLR1A, PRKAR2A, BCAP29,
MIDEAS, NEK9, LIN7C, ITPR3, TUBA1B, DKC1, FUS, MAP1LC3A, CDK12, RNPS1, PDE4A, HTRA1, SH3GLB1, ASPH, RBBP4, MRE11, DDB1, NOP10, CPNE3, H2AC21, IPCEF1, PTCD3, TAOK3, DNAJA2, MBNL1,
ZFPL1, PSMB3, VAV2, AARS1, EFTUD2, PPP1CC, SNRPB, SIK3, KPNB1, WNT5A, RABL6, MOB1B, FERMT3, GPI, DOCK1, CCDC106, ATP6V1H, SRSF10, AFF4, RUFY1, PCTP, DIDO1, MNAT1, VPS11, POP1,
PRPF31, MOB1A, OSBPL11, CYCS, RPA1, ARHGEF2, ATR, CDK13, HSPH1, DCK, YWHAZ, NUDT21, AURKB, CLN5, RPS25, TYK2, CHUK, PECR, UBR4, HNRNPK, CDC23, MAPRE1, CLTC, GNAI2, PUF60,
FBL, FLG2, UHRF1, ARF5, PRKAA2, XPO4, SRPRA, RPS3, KHSRP, CTNNB1, CISD2, PSMC3, CDK1, LIMA1, JUP, PSMA5, MPO, DHX16, PRPF19, RTCB, TGM3, ACOT8, PPP2CA, PDPK1, KRT9,
CAND1, MAD2L1, PIK3R2, PFKFB3, RFC1, MRPL45, RAP1B, NUP214, HNRNPA1, GIGYF2, ERLIN1, NUP205, FRMPD3, RPS3A, EIF2S2, AP2B1, UBB, LRCH4, RPS9, DEK, CRY2, HEATR4, COPE, APOB, TNFAIP8,
EXPH5, RPS6, CSE1L, BOLA2, SACK1A, HCK, DLST, RPL28, GNA11, TTI1, ARMC8, TRIO, STAG1, VPS39, SRSF1, DYNC1H1, CHD3, GDI1, UBL5, CNN1, TRAPPC3, HNF4A, PRKAG2, TSLIG3A, RALA,
PYCR1, GUF1, USH1C, RNMT, ATAD3A, ROR2, LDHA, RPS23, CDK11A, ANO5, CAMK2G, MRPS12, PDAP1, MTA2, YIF1A, RPL17, STK3, HOOK2, EEF2, STIP1, DNAJC9, NOP16, UBR5, MAP3K1, KRT4,
NKIRAS2, NAPG, NUAK1, RMND1, TEX10, CAPZA2, GMFB, NSMAF, PIN1, SNRPC, HNRNPAB, COPB1, CAMKK2, GAK, PIP4K2C, LSM6, SPIN3, ARPC2, WDFY3, COPB2, MAP3K11, CELF2, PRKCSH, MARCKS, ANXA5,
MED16, AGRN, ATP6V1C2, RPL13A, STOM, CDK9, HMGB1, ME2, PDIA4, RPS27, ASF1B, BTK, NAPA, AKAP8, BLOC1S2, DNTTIP1, ARHGAP17, ARL6IP1, PRMT5, PLK1, PSMB6, GTF2I, TJP1, ATAD3B, ANXA6,
EBNA1BP2, STEAP3, LUZP1, GTPBP1, RUVBL1, LGALS1, TBKBP1, ESYT1, COPG2, SMAD9, WASHC2A, BRCA1, CRK, NIPSNAP2, MRPS9, USO1, HNRNPR, PTPN23, DRG1, GPS1, PUM1, PRKCB, MED4, PPIA, ADRM1,
HLA-B, PTBP1, VPS4B, U2SURP, EIF4B, ERBB2, ARR3, HS2ST1, ITGB4, SRSF7, ABL1, IPO7, EIF5, CDK4, EMD, ACAP2, CDH3, MYO3B, ST13, VAPA, EPB41, AZI2, AP3B2, HBE1, SNX6,
MED23, SNX4, HNRNPH3, FOXK1, MASP1, RPF2, ACOT13, ARPC4, FLNB, SUSD1, STARD7, PAFAH1B2, AP2S1, EPHB1, IST1, XPO1, SNX7, G6PD, UBE2M, HSPA8, POLR3A, AP3S1, SDCBP, RAB11FIP2, SNX5,
CSNK1A1, H3-3A, ITGAV, ANP32B, CALCOCO2, EPS15L1, ARHGAP35, TCP1, EIF4G2, PACS1, RPL36A, DDX3X, CKAP4, SYNGAP1, ARL8B, NQO2, S100A9, AGK, WASHC4, TLN2, SLC25A5, AP3D1, GNB1, ATG4A, SERBP1,
RPS24, SYNJ1, PELP1, PMF1, CDK7, CLK1, KRT10, ESR2, BLOC1S6, EPRS1, NOC4L, SMAP2, EPS15, EIF5B, CSK, ARFRP1, ARHGEF26, API5, HAUS1, MLEC, STX17, YWHAE, CSNK1G3, SPECC1L, MYOCD,
MRPL19, SCRIB, RPL3L, SCN1A, PI4KA, TANK, EWSR1, SPTBN1, MYL6, RAB6A, SMC2, CBR1, GOLIM4, ARL2, PAFAH1B3, CWC27, CIB1, PIGK, MYH9, HDAC2, CAPZA1, RAN, EIF5A, VAC14, BCR,
MRPS27, HMGB2, GOSR1, RPL30, HNRNPA2B1, ANXA11, RPSA, DGKZ, NELL1, CCT5, STAT3, TMED1, GTPBP4, GBA1, SNRNP70, SLC25A4, EPB41L2, FAU, MAPK7, GSTM3, CFL2, PTPN11, NOB1, PRKRA, AKT1S1,
NACA4P, GPRC5A, ATP2B4, WDR62, ERBB3, FXR1, GSK3B, LRRC1, BLOC1S1, YTHDF2, HBG2, DDX6, SF3A1, SSR1, RPS15, RPL38, PUS7, RPL27, COMMD3, SUMO2, IQGAP1, TRRAP, PSAP, RPS20, MRPL43,
IDI1, RBBP7, QKI, RIC8A, SART1, MCM3, POLR1F, ARFGEF2, EIF2S1, EHD4, CGN, PRP4K, SPATS2L, TJP2, MCCC2, PRDX1, RNH1, MYO18A, GAPVD1, PPM1A, CPSF1, SEPTIN11, SFT2D3, FNBP1L, STX7,
RAB33B, CHCHD3, STX18, WDR26, SF3B2, PES1, ABLIM3, CCNB1, RPL13AP3, DNAL4, PSMD11, VRK1, HAUS3, ANXA3, NF2, EIF4E, NDUFA5, COMT, NXF1, GTF3C4, DARS1, ANKRD28, FIG4, CLCN7, SCFD1,
CDH1, TNK2, MED12, HACL2, ROR1, SEC23A, HSP90AA1, TPM3, PPP2R2A, NDUFA2, DOCK6, H4C6, ANXA9, NUP155, NEU1, GALC, LSM3, TTC19, TSC1, EIF4A3, ARPC1A, NEDD4, EHHADH, SERPINB4, SLC25A33,
CLIC5, FARP1, LAMTOR3, EXOSC10, SGK3, DOK2, TUBA3C, RSU1, RAB11FIP5, NAA15, KRT80, CSTA, SNRPE, POLR2B, MYO1B, GRB2, NAT10, GP1BB, SCYL2, ALYREF, UBASH3B, TARS1, DNAJC7, NCSTN, ACO2,
TOM1, CHMP2A, LANCL1, PROSER2, KRT8, GANAB, ITSN1, PSMD12, KRT73, GNAS, ACTN3, SRSF9, NTPCR, ATP6V0D1, SWAP70, EGFR, DNM1, UBASH3A, FAM110B, ABT1, CAMK2B, MPP1, KIF2C, ACTN4, RSL1D1,
MTREX, FASTKD2, DHX9, GNAI1, MCM2, PSMA2, ARHGEF10L, RPS19, MYH14, TBK1, SPECC1, ELP1, EIF3I, SMC4, SEC24C, HSP90AB1, PER2, DLD, PDS5A, ILK, PDCD5, HLA-C, PRDX6, SERPINB12, RHOT1,
DYNC1LI1, ACVR1, PPP2R1B, RPL18, LRBA, DAB2, HTATSF1, STX3, PHB1, ZWINT, MAP4, MARK3, MYOF, STARD5, NF1, PPP1R12A, KRT19, PDIA6, KRT16, CCNH, ABL2, ADCK1, TMX1, SEPTIN8, H1-4,
DDX39B, UBE4B, STAM, PABPC4, ACTL6A, PGK1, KPNA2, THOC6, ASPSCR1, ACLY, RBM39, TRMT6, RRP12, EXOC3, MAP3K12, EXOC4, SYK, ARCN1, SNPH, TPR, ATP6V1E1, SRPK1, IMP3, REPS2, ALDH18A1,
NLK, XRCC5, BMP2K, TUBB2A, NSUN2, IARS1, SQSTM1, EIF2AK4, FGFR1, SDF4, SFT2D2, TP53BP1, HEBP1, EIF4A1, SEPTIN2, POLR1C, RPL31, ATG7, PLEK2, MAP3K2, RAP1A, ERH, GSPT1, FN1, DOP1B,
CHMP4B, SF3B3, VTA1, CAPN1, SLIRP, ARHGEF5, NUMA1, TUBB4B, CAD, LUC7L, VIPAS39, GOLT1B, PRKAB2, TBC1D1, PSPC1, RAB14, SRSF6, PHB2, GALE, FABP5, RPS10, EPHB4, RPL19, CPSF7, XPOT,
AGFG1, TESK2, CDC42SE2, MMS19, YBX3, SEPTIN14, ACOX3, ATP5F1B, KLC4, GGCT, CCM2L, CASK, USP9Y, RBM4, RACGAP1, HDAC1, CLTB, ACSL3, MRPS15, URGCP, CCT4, EZR, WDR77, RBM42, SMARCA4,
FCHO2, PRKAG1, SACM1L, WDR36, RARS1, SNX17, TOP2A, RANGAP1, SDHA, PLK4, RPA3, PPIL1, MON2, PITPNB, YES1, STK39, ARAF, HNRNPLL, YWHAB, COPRS, MRTO4, RAB8A, STX16, RCC1, TPX2,
TRMT61A, CDIPT, MED17, MPHOSPH10, HSD17B10, CHP1, MYLK2, SLC25A1, MRPS34, TUFM, PRPH, MYC, RBMXL2, STAU1, SRI, CNBP, MAPK13, ACVR2B, DNM2, PLEC, ARF1, MYO7B, GNAI3, PLEKHA1, IQGAP3,
H1-2, IPO4, PDCD4, TOX4, SART3, MCM4, LARP4B, KIF20B, VPS29, PTPN12, MYL12B, HNRNPU, CIRBP, NELFA, RPL26L1, REPS1, PLIN3, ATP6V1C1, ETF1, RAB3GAP1, SAR1B, RBM27, ZFP91, LRRFIP2, DUSP3,
BRD8, DNMT1, GLRX3, UGDH, NARS1, RABEP1, IQGAP2, H2BC9, DDX47, TFRC, ANXA1, EEF1E1, PSMB5, NME2P1, NEDD1, CHEK1, GRIP1, UTP18, TARDBP, PNP, MYO1D, PPP6C, MAPK8IP3, RABAC1, KRT17,
ARFGEF1, C1QBP, POLR2E, SIN3A, S100A6, NEK11, KCNAB1, SHBG, RBM3, H3C2, PITPNA, ASF1A, RBM12, KRT7, SCIN, CWF19L1, MYO6, ITGA4, CAPZB, GRAMD1A, YLPM1, PREPL, STAT6, RPL12, S100A8,
PLA2G4A, KIDINS220, ARHGAP18, EEF1G, MED27, TUBB6, SERPINH1, SFN, MTOR, STX12, AFDN, RPS21, RAP1GDS1, USP10, LIMK2, PRKCQ, SH3GLB2, ADAM28, GHR, WEE1, KHDRBS1, USP9X, COPG1, SEPTIN10, HSD17B4,
CBLB, CNP, RPL7A, ERGIC3, SMN2, MAP3K4, L1CAM, ZWILCH, LAD1, SNX12, SNX24, ACTR3, HSPA6, KRT2, PABPC3, YBEY, EIF3L, SPEG, RINT1, SMAD2, SNX14, MVP, TRAPPC4, GMPS, RANBP2,
RPS6KA2, ARL15, SNX1, PITPNM1, PSMA1, GRTP1, RPL36AL, RPL37, TAB1, CRY1, CTNNA1, SNRPA1, TRAP1, DDOST, MAPKAPK3, POLR1B, LGR5, PLA2G4B, SEC61A1, FERMT1, GRWD1, GOLGA4, LSM12, RPL4, LTV1,
CCND1, TFB2M, HNRNPM, UBE2L3, HIP1, TIA1, TMED2, KIF5B, RPLP2, NOP58, PKM, TCERG1, PHLDA3, PPP1R9B, SCAF4, STK38, PSTPIP2, TAP1, CKAP5, RABL2A, PEG3, HCFC2, SPC25, PABPN1, GBF1,
DHX15, CHCHD1, MTHFD1, YTHDF1, VPS26A, PSMD2, RBM47, EEA1, PLS1, RPS4X, NAA38, RAB11B, ATF2, H2BC12L, STK16, EIF2B2, VASP, DYNC1LI2, HLA-A, THOC2, H2BC13, RAB25, DECR1, RPS6KA6, SIGMAR1,
CALR, SURF4, GM2A, EIF3E, TSLIG3B, SIPA1L2, DSC1, CTTN, ADAM10, RACK1, PAICS, PEG10, KTN1, YKT6, PTPRD, NUP50, RAB23, SRP14, BICD1, ARHGEF12, MAPK8, STX5, NUMB, MAPK9, ACTN1,
VPS37B, KRT13, RBMX, SMARCA5, RPL23A, NAGPA, VPS35, BRD3, VDAC1, TFPI, TBC1D15, RAD50, PICALM, SDHB, ACAD11, ARL8A, BLVRB, DGKE, RHOG, VPS18, RPLP1, RPS11, LUC7L2, RPL21, EPS8,
FZD5, HEXIM2, SCP2, CAP1, MICU1, VPS13B, DDX55, PA2G4, FZD2, NTRK1, CSNK1D, MACROH2A1, NRIP1, SSB, TSR1, GSTK1, RASAL3, HDAC6, SNRPB2, CALU, TFG, OSBPL10, UBA52, STMN1, MEMO1,
SFPQ, LRP10, EIF3B, EIF3H, RAC1, SNRNP40, LEMD3, HNRNPDL, RANBP1, RPL10, RPS28, SRSF3, DCD, CDK2, RRBP1, TBC1D9B, HAX1, NDUFV2, H3-4, PRKCI, SEC22B, SEC61B, TRMT112, SCAMP1, SLC7A5,
ARHGAP8, MRPS6, OLA1, GRIPAP1, LASP1, SUMO3, ZNF326, KRI1, FUBP1, MAPK6, GSTT1, SLC3A2, PRKAA1, EEF1B2, SREK1, EIF3K, DDX20, NUP93, NCOA3, TP53BP2, TTN, PRAF2, ITPK1, ARPC3, DDX1,
RAB21, CACYBP, RBM10, GRK5, SRSF2, SOS1, FUBP3, SLK, ACTG2, DNAJC10, SYNCRIP, NHP2, MAP3K7, RASSF5, SEC24B, STK10, SH3BP1, RAB1A, DCP2, SMARCC1, PAK5, SEC16A, ARAP3, STX4, PLOD1,
ECSIT, SPR, SNRPF, CANX, PABPC1, GTF2B, ATP6V1G1, RNF11, EPN1, ANXA2, H2AC1, IGF2BP1, UBC, APPL2, SGPL1, RPS15A, SCAP, ACOT9, FLNA, TOMM34, ARPC5L, WASHC5, RPL10A

Gene list: AP2A1
adaptor-related protein complex 2, alpha 1 subunit. This gene encodes the alpha 1 adaptin subunit of the adaptor protein 2 (AP-2) complex found in clathrin coated vesicles. The AP-2 complex is a heterotetramer consisting of two large adaptins (alpha or beta), a medium adaptin (mu), and a small adaptin (sigma). The complex is part of the protein coat on the cytoplasmic face of coated vesicles which links clathrin to receptors in vesicles. Alternative splicing of this gene results in two transcript variants encoding two different isoforms. A third transcript variant has been described, but its full length nature has not been determined. [provided by RefSeq, Jul 2008] (NCBI Entrez Gene Database, 160)
Link: http://www.ncbi.nlm.nih.gov/gene/160
